hsa-miR-2114-5p
Homo sapiens, DIANA-TarBase v9

Targets supported by Chimeric fragments (1):
STMP1

Targets supported by HITS-CLIP (71):
ACAT2, ACVR1, ADAR, AFF3, AFF4, AP4E1, ARL8A, ASPNAT, CAP2, CCDC171, CDC34, CELSR2, CLOCK, CPEB2, CRACD, CSTF1, DACH1, DCAF8, DDX46, DHX15, EFNB2, EIF3B, EPHA7, FIP1L1, FLRT1,
FOXG1, GNPTAB, GOLM2, HBP1, HERPUD1, IRS2, KCNH7, KPNA6, LCLAT1, LONP2, LYPD6, LZTS2, MATR3, MEF2C, MEX3A, MFHAS1, MRTFB, MTPN, MYO1B, NBEA, NRF1, NUFIP2, ORC3, PALLD, PLXNA1,
PLXNA2, PPP3CA, PRRC2A, RAB22A, RAPGEF5, RBFOX2, RCC2, RNF4, SALL1, SARS1, SEH1L, SLC12A6, SS18, SYNE2, TMPO, TNRC6B, TP53INP1, UBE2K, WDR26, XKR4, ZMAT2
